VAC14-AS1
Homo sapiens, Enrichr library lncHUB lncRNA Co-Expression

Set type: genes whose expression correlates most with the named gene across public RNA-seq samples
Resource: https://amp.pharm.mssm.edu/lnchub/

Genes (99):
PAQR8, VAC14, GPR37L1, EBLN2, FAM193A, MLC1, PSD2, CCDC88A, RGMA, RAB41, FAM186B, SLC25A18, GPRC5B, NACC2, ANKRD61, SPDYE6, MYO18A, CLCN6, SIRPA, CBL, DNAH1, CERS1, DAAM2, KCNJ10, NR2E1,
TAFA5, TERF2, SPDYE2, ZEB2, WDFY2, GPR75, OCLM, SLC24A4, TNRC6B, SPDYE1, TMPPE, EXOG, DBX2, ZDHHC14, FEZ1, POU3F4, SPDYE5, MSH5, NTSR2, SLC1A3, HEPACAM, SPDYE8, CMTM1, SPDYE9, APC,
NPIPB8, LRRC37B, SPDYE16, FAM107A, PON2, PGBD4, DISC1, GDF1, HEPN1, CTNNA2, DIPK1C, ZNF169, NPIPB9, IL17D, ASPNAT, GCNT7, DNHD1, DTNA, ENHO, IQCK, CTNND2, SPDYE2B, CLIP2, NUTM2G, TSC22D4,
SNN, SPDYE21, PAQR6, PLEKHB1, MTSS2, SPDYE3, KIF6, PRKCA, GPM6B, NPIPB5, ATP1A2, KCNAB2, PHLPP1, SFXN5, FMN2, SMOX, SLC25A53, ATP1B2, DENND4B, BTBD18, HMBOX1, ZNF746, TSSK4, RFX4
